Gene list: DAOY
Species: Homo sapiens
Database: Harmonizome dataset COSMIC Cell Line Gene Mutation Profiles
Description: The Daoy cell line was established in 1985 by P. F Jacobsen of the Royal Perth Hospital in Western Australia. The line was derived from biopsy material taken from a tumor in the posterior fossa of a 4 year old boy. (Experimental Factor Ontology, EFO_0005698)
Set type: cell line
Association: gene-cell line associations by mutation of gene in cell line
Measurement: gene mutation by data aggregation

Genes (303):
WWP1, LRRC58, CHL1, OR5P2, CYLD, CYP3A43, PLEKHM3, VARS1, PIK3R1, DAPL1, PSG8, BCL2L12, TMEM45B, DMRT1, TUBA8, H1-4, SIGLEC5, KLC4, USP10, P2RY12, CHKB, ITK, PCDHGA5, TEKT1, BDKRB2,
FLG2, CENPF, JAK3, CCDC120, ABCA3, RFT1, ABHD17B, EBF3, TSHR, CCDC68, TTF2, MMP8, CCDC62, NLRP2, B4GALNT3, HIPK1, DIP2A, RTN3, XDH, KRTAP4-8, KDM5A, SLC8A3, IGSF5, NBPF10, VPS13A,
NUP188, ST6GAL2, MAG, IGSF11, UBE4A, RAD21, CACNA2D3, ZNF280D, TTC24, GALC, SPHKAP, CTSG, SRBD1, OR10G8, ENTPD6, AHNAK, PTCHD3, KALRN, SRGAP1, AASS, UGT2A1, CD1E, DNAH8, AFF3, ARIH1,
RPF1, MUC4, CYFIP1, APC2, PI4KA, DMXL2, SEC23IP, MTUS2, SLC39A8, CAP2, WRN, VIPR2, PLEKHA6, KLHDC4, NPAT, PRPF40A, GUSB, PGM5, TACC1, NBEA, LYPD4, DEUP1, OR2AT4, PKHD1, WDR81,
INF2, BICD1, GATB, FUT6, MYH6, EPB41L1, TAS2R31, KIF13A, SFRP5, UHRF1, NARF, PCDHB4, MRC2, LTBP1, MAPK7, ZNF831, BTN2A1, ZNF440, CORO1A, GABRA4, DBNL, DNAH5, PLIN4, ZNF75A, FAIM2,
AP3B1, ABLIM2, NOTCH2, LAMA5, BAHD1, FNDC1, ORC5, UNC79, SLITRK4, RUBCN, TBX20, TERT, ADGRF2P, ZNF681, ANXA13, KCNC2, LY75, EPB41L4A, DNHD1, LRBA, SLC24A4, ZNF223, ADGRV1, LDB3, ARHGAP8,
SOS2, UTP6, RELN, WNK3, CLSTN2, ENO3, OCA2, SEL1L, SLA2, PCDHGC3, SPATC1, ZSCAN25, RPTN, KIF5A, STXBP1, MID1, ACOXL, TTC6, GPR82, TNRC6B, TRIM49C, CAPN3, CKM, USP20, PIF1,
PPP1R15B, PHF20, MBD4, UBE2SP2, ZC3HC1, KRTAP10-6, MTA1, MMS19, TMPRSS11F, NRG3, ADGRF1, SUN1, ACSM2B, NACA, ADGRB3, PSG3, DCAF4L1, ADAMTS9, KAT14, SP100, RMDN3, TNXB, MAP2K3, CUL7, SERPINA5,
NEK1, NAV2, SUPT6H, PLOD2, ADAM23, DVL2, NEU2, CARMIL2, ESRRB, TTC21B, RYR2, ISX, ASIC4, NCBP1, COL9A1, ANKZF1, SVIL, DOCK3, SNAPC4, SLCO1B1, CNNM2, SNX18, LAMC3, ZEB2, ALOX15,
FGF14, ADAMTSL2, UROD, ALG2, ATP11A, OTX2, NDUFV1, EXOC2, NDUFA11, ALDH1A2, GAS2L2, FMN1, GLUD2, DNAH10, SPTA1, DNAH14, ACOX3, SYNCRIP, CFH, GLRX2, CRB1, EXPH5, TP53, FBXO38, WDFY3,
KIF24, PRR5-ARHGAP8, VWF, ARID4A, PRKCSH, TTN, FCRLA, LRP2, LPIN2, PRRC2A, ICAM3, CLIP2, CNNM3, MAP3K1, FCGBP, VCX2, KDM6B, KSR2, ESRP1, ARAP3, MS4A4E, DDHD1, PRIMPOL, GFI1, KANK1,
PIEZO2, MYO1A, MUC12, SLC23A2, GFPT1, CCDC144A, TJP2, LRATD1, INPP5B, WASHC4, MAP1B, MUC16, CDC42BPB, MYO1C, DSG1, OR5I1, SPAG5, MYL5, ADGRL3, SDCBP2, LRRC3C, MAN2B2, QKI, FASN, MEGF10,
PLXNA1, DSC2, PRSS35
